HoJo virus: curated Gene Ontology annotations
Source: UniProt-GOA
Evidence codes: ISS sequence or structural similarity

host cell Golgi membrane (cellular component, GO:0044178)
- GP (Envelopment polyprotein): located in, ISS

host cell endoplasmic reticulum membrane (cellular component, GO:0044167)
- GP: located in, ISS

host cell mitochondrion (cellular component, GO:0033650)
- GP: located in, ISS

host cell surface (cellular component, GO:0044228)
- GP: located in, ISS

virion membrane (cellular component, GO:0055036)
- GP: located in, ISS
